Organism: Danio rerio
Source: Gene Ontology annotations
Aspect: biological process
Evidence codes: IBA biological aspect of ancestor

Genes annotated directly (1):
- aif1l (allograft inflammatory factor 1 like): involved in, IBA

GO term: ruffle assembly
The aggregation, arrangement and bonding together of a set of components to form a ruffle, a projection at the leading edge of a crawling cell; the protrusions are supported by a microfilament meshwork. The formation of ruffles (also called membrane ruffling) is thought to be controlled by a group of enzymes known as Rho GTPases, specifically RhoA, Rac1 and cdc42.
Identifier: GO:0097178
Synonyms: membrane ruffle formation; membrane ruffling
Parent terms: is a ruffle organization; is a plasma membrane bounded cell projection assembly
